Virion - Adenovirus
Mus musculus, miEAA, KEGG mature

microRNAs (9):
- mmu-miR-134-5p
- mmu-miR-136-5p
- mmu-miR-149-5p
- mmu-miR-338-5p
- mmu-miR-340-5p
- mmu-miR-362-5p
- mmu-miR-466l-3p
- mmu-miR-541-5p
- mmu-miR-694
